Gene list: FcIgER -> NFATC1 Signaling
Species: Homo sapiens
Database: Enrichr library Elsevier Pathway Collection
Set type: genes taking part in a curated pathway
Resource: http://www.transgene.ru/disease-pathways/

Genes (10):
FCGR3A CD247 NFATC1 PLCG1 SYK ZAP70 LCK LCP2 ITPR1 LAT
